Organism: Pseudomonas aeruginosa PAO1
Source: Gene Ontology annotations
Aspect: molecular function
Evidence codes: IBA biological aspect of ancestor; IEA electronic annotation

Genes annotated directly (4):
- alaS (alanine--tRNA ligase): enables, IBA
- PA2301 (hypothetical protein): enables, IEA; IBA
- PA3580 (hypothetical protein): enables, IEA; IBA
- PA1357 (hypothetical protein): enables, IEA; IBA

Genes annotated directly: enables, IEA (8):
- ileS (isoleucine--tRNA ligase)
- PA5079
- proS (proline--tRNA ligase)
- PA1841 (hypothetical protein)
- valS (valine--tRNA ligase)
- PA5346 (hypothetical protein)
- leuS (leucine--tRNA ligase)
- PA2106 (hypothetical protein)

GO term: aminoacyl-tRNA deacylase activity
The hydrolysis of an incorrectly aminoacylated tRNA.
Identifier: GO:0002161
Synonyms: aminoacyl-tRNA editing activity
Parent terms: is a carboxylic ester hydrolase activity; is a catalytic activity, acting on a tRNA; is a deacylase activity
Child terms with annotated genes: D-aminoacyl-tRNA deacylase activity (1); Gly-tRNA(Ala) deacylase activity (1)
